microRNA set: striated muscle tissue development
Species: Homo sapiens
Database: miEAA, miRPathDB GO Biological process mature

microRNAs (64):
hsa-miR-1-3p, hsa-miR-101-3p, hsa-miR-125a-5p, hsa-miR-128-3p, hsa-miR-130a-3p, hsa-miR-130b-3p, hsa-miR-140-5p, hsa-miR-141-3p, hsa-miR-144-3p, hsa-miR-145-5p, hsa-miR-146a-5p, hsa-miR-155-5p, hsa-miR-15b-5p, hsa-miR-181a-5p, hsa-miR-182-5p, hsa-miR-195-5p, hsa-miR-196b-5p, hsa-miR-198, hsa-miR-199a-3p, hsa-miR-199a-5p, hsa-miR-19a-3p, hsa-miR-19b-3p, hsa-miR-200a-3p, hsa-miR-200b-3p, hsa-miR-200c-3p,
hsa-miR-203a-3p, hsa-miR-204-5p, hsa-miR-205-5p, hsa-miR-206, hsa-miR-21-5p, hsa-miR-214-3p, hsa-miR-22-3p, hsa-miR-26a-5p, hsa-miR-27a-3p, hsa-miR-27b-3p, hsa-miR-296-5p, hsa-miR-29a-3p, hsa-miR-29b-3p, hsa-miR-29c-3p, hsa-miR-3201, hsa-miR-331-3p, hsa-miR-339-3p, hsa-miR-33b-5p, hsa-miR-34a-3p, hsa-miR-34a-5p, hsa-miR-34c-5p, hsa-miR-424-5p, hsa-miR-429, hsa-miR-451a, hsa-miR-4791,
hsa-miR-494-3p, hsa-miR-497-5p, hsa-miR-5003-5p, hsa-miR-543, hsa-miR-574-3p, hsa-miR-582-5p, hsa-miR-590-5p, hsa-miR-607, hsa-miR-6740-5p, hsa-miR-6761-3p, hsa-miR-6825-3p, hsa-miR-6872-5p, hsa-miR-9-3p, hsa-miR-9-5p
